GO term: endopeptidase inhibitor activity
Species: Homo sapiens
Database: Gene Ontology annotations
Description: Binds to and stops, prevents or reduces the activity of an endopeptidase.
Identifier: GO:0004866
Parent terms: is a peptidase inhibitor activity; is a endopeptidase regulator activity
Child terms with annotated genes: serine-type endopeptidase inhibitor activity (89); cysteine-type endopeptidase inhibitor activity (37); metalloendopeptidase inhibitor activity (15); aspartic-type endopeptidase inhibitor activity (7)
Aspect: molecular function
Evidence codes: IBA biological aspect of ancestor; IDA direct assay; IEA electronic annotation; IMP mutant phenotype; NAS non-traceable author statement; TAS traceable author statement

Genes annotated directly (36):
- UCHL5 (ubiquitin C-terminal hydrolase L5): enables, IMP PMID:18162577
- SPINT2 (serine peptidase inhibitor, Kunitz type 2): enables, TAS PMID:9115294
- SERPIND1 (serpin family D member 1): enables, TAS PMID:2647747
- SPP2 (secreted phosphoprotein 2): enables, TAS PMID:7814406
- TFPI (tissue factor pathway inhibitor): enables, TAS PMID:9252393
- ITIH3 (inter-alpha-trypsin inhibitor heavy chain 3): enables, TAS PMID:2465147
- PZP (PZP alpha-2-macroglobulin like): enables, TAS PMID:2476433; IEA; IBA
- CST7 (cystatin F): enables, TAS PMID:9632704
- GBP2 (guanylate binding protein 2): enables, IDA (has input FURIN) PMID:31091448
- SPINK1 (serine peptidase inhibitor Kazal type 1): enables, TAS PMID:7142173; IEA
- FURIN (furin, paired basic amino acid cleaving enzyme): enables, IDA (has input PCSK9; part of negative regulation of low-density lipoprotein particle receptor catabolic process) PMID:16912035
- SERPINE1 (serpin family E member 1): enables, IDA (has input F2; part of negative regulation of thrombin-activated receptor signaling pathway) PMID:8626514
- A2M (alpha-2-macroglobulin): enables, IDA (has input PLG) PMID:7679575; IEA; IBA
- LPA (lipoprotein(a)): enables, TAS PMID:8047165
- PI3 (peptidase inhibitor 3): enables, TAS PMID:2394696
- CST3 (cystatin C): enables, IDA PMID:15127951
- RENBP (renin binding protein): enables, TAS PMID:9285790
- RECK (reversion inducing cysteine rich protein with kazal motifs): enables, IDA PMID:9789069; IBA; IEA
- ITIH4 (inter-alpha-trypsin inhibitor heavy chain 4): enables, TAS PMID:9756925
- AHSG (alpha 2-HS glycoprotein): enables, IBA
- SPINK2 (serine peptidase inhibitor Kazal type 2): enables, TAS PMID:8428671; IEA
- OPRPN (opiorphin prepropeptide): enables, IDA PMID:17101991; IBA
- SMR3A (submaxillary gland androgen regulated protein 3A): enables, IBA
- SMR3B (submaxillary gland androgen regulated protein 3B): enables, IBA
- ITIH2 (inter-alpha-trypsin inhibitor heavy chain 2): enables, TAS PMID:2476436
- SERPINF2 (serpin family F member 2): enables, TAS PMID:2830248; IDA (has input PLG) PMID:7679575
- WFDC2 (WAP four-disulfide core domain 2): enables, TAS PMID:1686187
- GBP5 (guanylate binding protein 5): enables, IDA (has input FURIN) PMID:31091448
- THBS1 (thrombospondin 1): enables, IDA (has input PLG) PMID:7679575
- USP14 (ubiquitin specific peptidase 14): enables, IMP PMID:18162577
- PCSK5 (proprotein convertase subtilisin/kexin type 5): enables, IDA (has input PCSK9; part of negative regulation of low-density lipoprotein particle receptor catabolic process) PMID:16912035
- PSMF1 (proteasome inhibitor subunit 1): enables, NAS PMID:10764772; IEA
- SLPI (secretory leukocyte peptidase inhibitor): enables, IDA PMID:12526812; TAS PMID:3485543; IEA
- CSTB (cystatin B): enables, IDA PMID:3053245; TAS PMID:3053245; IEA
- PCSK1N (proprotein convertase subtilisin/kexin type 1 inhibitor): enables, TAS PMID:10632593; IEA
- CAST (calpastatin): enables, TAS PMID:7638179

Genes annotated directly: enables, IEA (11):
- CPAMD8 (C3 and PZP like alpha-2-macroglobulin domain containing 8)
- A0AAG2SWI5
- CD109 (CD109 molecule)
- C3P1 (complement 3 precursor pseudogene)
- C4A (complement C4A (Chido/Rodgers blood group))
- CSTA (cystatin A)
- OVOS1P (ovostatin 1, pseudogene)
- C3 (complement C3)
- A2ML1 (alpha-2-macroglobulin like 1)
- C4B (complement C4B (Chido/Rodgers blood group))
- C5 (complement C5)

Further genes annotated to more specific terms (118):
AGT, AMBP, ANXA2, APLP2, APP, ARRB1, BIN1, BIRC6, BIRC7, BIRC8, BST2, CAPN2, CARD16, COL28A1, COL4A3, COL6A3, COL7A1, CRB2, CRIM1, CSN2, CST1, CST11, CST2, CST4, CST5,
CST6, CST8, CST9L, CST9LP1, CSTL1, EPPIN, FETUB, GAPDH, HMSD, HRG, ITIH1, ITIH5, ITIH6, KNG1, LCN1, LTF, LXN, MANSC4, MIMS1, NAIP, NGF, NLRP7, PAPLN, PRNP, PTTG1,
PTTG2, PTTG3P, RARRES1, SERPINA1, SERPINA10, SERPINA11, SERPINA12, SERPINA13P, SERPINA2, SERPINA3, SERPINA4, SERPINA5, SERPINA6, SERPINA7, SERPINA9, SERPINB1, SERPINB10, SERPINB11, SERPINB12, SERPINB13, SERPINB2, SERPINB3, SERPINB4, SERPINB5, SERPINB6,
SERPINB7, SERPINB8, SERPINB9, SERPINC1, SERPINE2, SERPINE3, SERPINF1, SERPING1, SERPINH1, SERPINI1, SERPINI2, SNCA, SORL1, SPINK14, SPINK4, SPINK5, SPINK6, SPINK7, SPINK9, SPINT1, SPINT3, SPINT4, SPOCK1, SPOCK2, SPOCK3,
TFPI2, TIMP1, TIMP2, TIMP3, TIMP4, WFDC10A, WFDC10B, WFDC11, WFDC12, WFDC13, WFDC3, WFDC5, WFDC6, WFDC8, WFDC9, WFIKKN1, WFIKKN2, XIAP
